Organism: Homo sapiens
Source: Probes & Drugs

Targets (37):
- ATM (ATM serine/threonine kinase): biochemical pActivity 4.45
- MAPT (microtubule associated protein tau): biochemical pActivity 4.75
- HSD17B10 (hydroxysteroid 17-beta dehydrogenase 10): biochemical pActivity 4.55
- MAOA (monoamine oxidase A): inhibitor; biochemical pActivity 7.48; cellular pActivity 7.48
- CASP7 (caspase 7): biochemical pActivity 5.0
- MAPK1 (mitogen-activated protein kinase 1): biochemical pActivity 5.15
- HTR2A (5-hydroxytryptamine receptor 2A): cellular pActivity 5.3
- LEF: biochemical pActivity 4.6
- ACHE (acetylcholinesterase (Yt blood group)): biochemical pActivity 4.62
- KMT2A (lysine methyltransferase 2A): biochemical pActivity 4.6
- RORC (RAR related orphan receptor C): biochemical pActivity 4.9
- HTT (huntingtin): biochemical pActivity 4.8
- IMPA1 (inositol monophosphatase 1): biochemical pActivity 5.0
- ALDH1A1 (aldehyde dehydrogenase 1 family member A1): biochemical pActivity 4.53
- HIF1A (hypoxia inducible factor 1 subunit alpha): biochemical pActivity 5.0
- CYP1A2 (cytochrome P450 family 1 subfamily A member 2): biochemical pActivity 6.1
- ZMPSTE24 (zinc metallopeptidase STE24): biochemical pActivity 5.56
- LMNA (lamin A/C): biochemical pActivity 5.15
- RECQL (RecQ like helicase): biochemical pActivity 4.65
- GAA (alpha glucosidase): biochemical pActivity 4.65
- DYRK1A (dual specificity tyrosine phosphorylation regulated kinase 1A): biochemical pActivity 5.34
- AMPC: biochemical pActivity 6.5
- CYP2D6 (cytochrome P450 family 2 subfamily D member 6 (gene/pseudogene)): biochemical pActivity 5.4
- HTR2C (5-hydroxytryptamine receptor 2C): cellular pActivity 5.03
- HPGD (15-hydroxyprostaglandin dehydrogenase): biochemical pActivity 4.5
- MEN1 (menin 1): biochemical pActivity 4.6
- CASP1 (caspase 1): biochemical pActivity 5.25
- STAT6 (signal transducer and activator of transcription 6): biochemical pActivity 4.85
- CYP3A4 (cytochrome P450 family 3 subfamily A member 4): biochemical pActivity 5.6
- BLM (BLM RecQ like helicase): biochemical pActivity 4.45
- TSHR (thyroid stimulating hormone receptor): biochemical pActivity 5.05
- HTR6 (5-hydroxytryptamine receptor 6): biochemical pActivity 5.82
- KDM4E (lysine demethylase 4E): biochemical pActivity 4.57
- HTR7 (5-hydroxytryptamine receptor 7): cellular pActivity 5.26
- HNMT (histamine N-methyltransferase): inhibitor
- POLB (DNA polymerase beta): biochemical pActivity 4.45
- GLA (galactosidase alpha): biochemical pActivity 4.7

Compound: HARMALINE
